Organism: Candida parapsilosis CDC317
Source: Gene Ontology annotations
Aspect: biological process
Evidence codes: IEA electronic annotation

Genes annotated directly (3):
- BAT21 (branched-chain-amino-acid transaminase): acts upstream of or within, IEA
- LEU42 (Leu42p): acts upstream of or within, IEA
- ILV3 (dihydroxy-acid dehydratase): acts upstream of or within, IEA

GO term: L-leucine biosynthetic process
The chemical reactions and pathways resulting in the formation of L-leucine, 2-amino-4-methylpentanoic acid.
Identifier: GO:0009098
Synonyms: L-leucine anabolism; L-leucine biosynthesis; L-leucine formation; L-leucine synthesis
Parent terms: is a L-leucine metabolic process; is a pyruvate family amino acid biosynthetic process; is a branched-chain amino acid biosynthetic process
